GO term: neuroepithelial cell differentiation
Species: Homo sapiens
Database: Gene Ontology annotations
Description: The process in which epiblast cells acquire specialized features of neuroepithelial cells.
Identifier: GO:0060563
Parent terms: is a columnar/cuboidal epithelial cell differentiation
Child terms with annotated genes: neuroendocrine cell differentiation (7); odontoblast differentiation (6)
Aspect: biological process
Evidence codes: IDA direct assay; IEA electronic annotation; ISS sequence or structural similarity

Genes annotated directly (3):
- SOX4 (SRY-box transcription factor 4): involved in, ISS; IEA
- FGF8 (fibroblast growth factor 8): involved in, IDA PMID:17309880
- SOX11 (SRY-box transcription factor 11): involved in, ISS; IEA

Further genes annotated to more specific terms (13):
ARX, BCCIP, BMP2, DLX3, DSPP, INSM1, MAP1B, PAX4, RFX6, SMAD2, TGFB1, TUBB, WNT11
